MRS 1845
Homo sapiens, Probes & Drugs

Targets (9):
- NPSR1 (neuropeptide S receptor 1): biochemical pActivity 4.8
- PMP22 (peripheral myelin protein 22): biochemical pActivity 4.27
- MAPT (microtubule associated protein tau): biochemical pActivity 5.05
- LMNA (lamin A/C): biochemical pActivity 8.66
- AMPC: biochemical pActivity 4.9
- NFO: biochemical pActivity 5.0
- BLM (BLM RecQ like helicase): biochemical pActivity 4.7
- FTL (ferritin light chain): biochemical pActivity 4.85
- GMNN (geminin DNA replication inhibitor): biochemical pActivity 4.75
